Disease: immunodeficiency 49
Species: Homo sapiens
Database: Alliance of Genome Resources disease annotations
Description: A T cell deficiency characterized by T cell lymphopenia, low T-cell receptor excision circles, impaired T-cell proliferative responses, dysmorphic facial features, hypotonia and severe global developmental delay that has material basis in heterozygous mutation in the BCL11B gene on chromosome 14q32.2.
Identifier: DOID:0111979
Synonyms: IMD49; SCID, T CELL-NEGATIVE, B CELL-POSITIVE, NK CELL-POSITIVE, WITH INTELLECTUAL DISABILITY, SPASTICITY, AND CRANIOFACIAL ABNORMALITIES; severe combined immunodeficiency 49; severe combined immunodeficiency, T-cell-negative, B-cell-positive, NK-cell-positive, with intellectual disability, spasticity, and craniofacial abnormalities
Parent terms: is a autosomal dominant disease; is a T cell deficiency; is a severe combined immunodeficiency
Evidence codes: IAGP association of genotype and phenotype

Associated genes (1):
- BCL11B (BCL11 transcription factor B): implicated, IAGP
